Organism: Bos taurus
Source: Gene Ontology annotations
Aspect: biological process
Evidence codes: IEA electronic annotation; ISS sequence or structural similarity

Genes annotated directly (4):
- CCNA2 (cyclin A2): involved in, IEA; ISS
- NPAT (nuclear protein, coactivator of histone transcription): involved in, IEA
- MAP3K11 (mitogen-activated protein kinase kinase kinase 11): involved in, IEA
- HINFP (histone H4 transcription factor): involved in, IEA

Further genes annotated to more specific terms (32):
- CACUL1 (CDK2 associated cullin domain 1)
- ACVR1B (activin A receptor type 1B)
- PIM2 (Pim-2 proto-oncogene, serine/threonine kinase)
- CCNB1 (cyclin B1)
- CCNE1 (cyclin E1)
- CCNO (cyclin O)
- POLE (DNA polymerase epsilon, catalytic subunit)
- CCNI2 (cyclin I family member 2)
- CCNE2 (cyclin E2)
- CCND3 (cyclin D3)
- USP26 (ubiquitin specific peptidase 26)
- MYC (MYC proto-oncogene, bHLH transcription factor)
- CCNJ (cyclin J)
- LOC132345077 (G2/mitotic-specific cyclin-B1-like)
- SKP2 (S-phase kinase associated protein 2)
- CCNG2 (cyclin G2)
- CCND1 (cyclin D1)
- CCND2 (cyclin D2)
- CCNP (cyclin P)
- LATS2 (large tumor suppressor kinase 2)
- CCNA1 (cyclin A1)
- E2F3 (E2F transcription factor 3)
- RCC1 (regulator of chromosome condensation 1)
- TRIM71 (tripartite motif containing 71)
- CCNB3 (cyclin B3)
- CCNB2 (cyclin B2)
- USP37 (ubiquitin specific peptidase 37)
- CCNF (cyclin F)
- LATS1 (large tumor suppressor kinase 1)
- CCNG1 (cyclin G1)
- SPDYA
- RPS6KB1 (ribosomal protein S6 kinase B1)

GO term: cell cycle G1/S phase transition
The cell cycle process by which a cell in G1 phase commits to S phase.
Identifier: GO:0044843
Parent terms: is a cell cycle phase transition
Child terms with annotated genes: G1/S transition of mitotic cell cycle (34)
